# eosinophil mediated immunity

Organism: Homo sapiens
Source: Gene Ontology annotations
Aspect: biological process
Evidence codes: IEA electronic annotation

Any process involved in the carrying out of an immune response by an eosinophil.

Genes annotated directly (1):
- TRAF3IP2 (TRAF3 interacting protein 2): involved in, IEA

Further genes annotated to more specific terms (5):
- CCL3 (C-C motif chemokine ligand 3)
- FCER1A (Fc epsilon receptor Ia)
- IGHE (immunoglobulin heavy constant epsilon)
- VAMP2 (vesicle associated membrane protein 2)
- VAMP7 (vesicle associated membrane protein 7)

Identifier: GO:0002447
Parent terms: is a myeloid leukocyte mediated immunity
Child terms with annotated genes: eosinophil degranulation (5)
